Organism: Mus musculus
Source: Alliance of Genome Resources disease annotations
Evidence codes: IEA electronic annotation

Associated genes (11):
- Gstm6 (glutathione S-transferase, mu 6): implicated via orthology, IEA based on GSTM1 (Hsa)
- Sod3 (superoxide dismutase 3, extracellular): implicated via orthology, IEA based on SOD3 (Hsa)
- Ada (adenosine deaminase): marker via orthology, IEA based on ADA (Hsa)
- Sox2 (SRY (sex determining region Y)-box 2): implicated via orthology, IEA based on SOX2 (Hsa)
- Gstt1 (glutathione S-transferase, theta 1): implicated via orthology, IEA based on GSTT1 (Hsa)
- Cyp2e1 (cytochrome P450, family 2, subfamily e, polypeptide 1): implicated via orthology, IEA based on CYP2E1 (Hsa)
- Gstm1 (glutathione S-transferase, mu 1): implicated via orthology, IEA based on GSTM1 (Hsa)
- Gstm3 (glutathione S-transferase, mu 3): implicated via orthology, IEA based on GSTM1 (Hsa)
- Chrnb4 (cholinergic receptor, nicotinic, beta polypeptide 4): implicated via orthology, IEA based on CHRNB4 (Hsa)
- Cyp1a1 (cytochrome P450, family 1, subfamily a, polypeptide 1): implicated via orthology, IEA based on CYP1A1 (Hsa)
- Gstm2 (glutathione S-transferase, mu 2): implicated via orthology, IEA based on GSTM1 (Hsa)

Further genes annotated to more specific terms (130):
- Abl1 (Abl proto-oncogene 1, non-receptor tyrosine kinase)
- Adipoq (adiponectin, C1Q and collagen domain containing)
- Agap2 (ArfGAP with GTPase domain, ankyrin repeat and PH domain 2)
- Aldh1a1 (aldehyde dehydrogenase family 1, subfamily A1)
- Aldh1a7 (aldehyde dehydrogenase family 1, subfamily A7)
- Arid2 (AT-rich interaction domain 2)
- Arpc1b (actin related protein 2/3 complex, subunit 1B)
- Atm (ataxia telangiectasia mutated)
- Atp6v1c1 (ATPase, H+ transporting, lysosomal V1 subunit C1)
- Axin1 (axin 1)
- Axin2 (axin 2)
- Azgp1 (alpha-2-glycoprotein 1, zinc)
- Barhl2 (BarH like homeobox 2)
- Bcl2 (B cell leukemia/lymphoma 2)
- Bcl2l1 (BCL2-like 1)
- Bhlhe41 (basic helix-loop-helix family, member e41)
- Birc2 (baculoviral IAP repeat-containing 2)
- Birc3 (baculoviral IAP repeat-containing 3)
- Birc5 (baculoviral IAP repeat-containing 5)
- Brinp2 (bone morphogenic protein/retinoic acid inducible neural-specific 2)
- Brinp3 (bone morphogenetic protein/retinoic acid inducible neural specific 3)
- Bst2 (bone marrow stromal cell antigen 2)
- Bub1b (BUB1B, mitotic checkpoint serine/threonine kinase)
- Calr (calreticulin)
- Camk2n1 (calcium/calmodulin-dependent protein kinase II inhibitor 1)
- Cav2 (caveolin 2)
- Cbx2 (chromobox 2)
- Ccl12 (C-C motif chemokine ligand 12)
- Ccl2 (C-C motif chemokine ligand 2)
- Ccnd1 (cyclin D1)
- Ccr2 (C-C motif chemokine receptor 2)
- Cdc73 (cell division cycle 73, Paf1/RNA polymerase II complex component)
- Cdh1 (cadherin 1)
- Cdkn1a (cyclin dependent kinase inhibitor 1A)
- Chaf1b (chromatin assembly factor 1, subunit B)
- Clptm1l (CLPTM1-like)
- Ctnnd1 (catenin delta 1)
- Cyp24a1 (cytochrome P450, family 24, subfamily a, polypeptide 1)
- Daxx (Fas death domain-associated protein)
- Ddr1 (discoidin domain receptor family, member 1)
- Ddr2 (discoidin domain receptor family, member 2)
- Dnmt3b (DNA methyltransferase 3B)
- Dock6 (dedicator of cytokinesis 6)
- Egfr (epidermal growth factor receptor)
- Erbb2 (erb-b2 receptor tyrosine kinase 2)
- Erbb3 (erb-b2 receptor tyrosine kinase 3)
- Erbb4 (erb-b2 receptor tyrosine kinase 4)
- Ezh2 (enhancer of zeste 2 polycomb repressive complex 2 subunit)
- Fancb (Fanconi anemia, complementation group B)
- Fancc (Fanconi anemia, complementation group C)
- Fancf (Fanconi anemia, complementation group F)
- Fancg (Fanconi anemia, complementation group G)
- Fanci (Fanconi anemia, complementation group I)
- Fancl (Fanconi anemia, complementation group L)
- Fancm (Fanconi anemia, complementation group M)
- Fat1 (FAT atypical cadherin 1)
- Fgfr3 (fibroblast growth factor receptor 3)
- Fgfr4 (fibroblast growth factor receptor 4)
- Flt3 (FMS-like tyrosine kinase 3)
- Fos (Fos proto-oncogene, AP-1 transcription factor subunit)
- Fosb (Fos B proto-oncogene, AP-1 transcription factor subunit)
- Fosl1 (fos-like antigen 1)
- Fosl2 (fos-like antigen 2)
- Fubp1 (far upstream element (FUSE) binding protein 1)
- Gapdh (glyceraldehyde-3-phosphate dehydrogenase)
- Gapdhrt (glyceraldehyde-3-phosphate dehydrogenase, retrotransposed)
- Gapdhrt2 (glyceraldehyde-3-phosphate dehydrogenase, retrotransposed 2)
- Gja1 (gap junction protein, alpha 1)
- Gon4l (gon-4 like)
- Gsk3b (glycogen synthase kinase 3 beta)
- Gstp1 (glutathione S-transferase, pi 1)
- Gstp2 (glutathione S-transferase, pi 2)
- Gstp3 (glutathione S-transferase pi 3)
- H2ax (H2A.X variant histone)
- Hgf (hepatocyte growth factor)
- Hp (haptoglobin)
- Ifng (interferon gamma)
- Il10 (interleukin 10)
- Il13ra2 (interleukin 13 receptor, alpha 2)
- Il1b (interleukin 1 beta)
- Il1rl1 (interleukin 1 receptor-like 1)
- Il2 (interleukin 2)
- Il33 (interleukin 33)
- Il6 (interleukin 6)
- Jak3 (Janus kinase 3)
- Jun (Jun proto-oncogene, AP-1 transcription factor subunit)
- Junb (jun B proto-oncogene, AP-1 transcription factor subunit)
- Jund (jun D proto-oncogene, AP-1 transcription factor subunit)
- Kdr (kinase insert domain protein receptor)
- Kmt2d (lysine (K)-specific methyltransferase 2D)
- Map2k4 (mitogen-activated protein kinase kinase 4)
- Mcph1 (microcephaly, primary autosomal recessive 1)
- Met (met proto-oncogene, receptor tyrosine kinase)
- Mir155 (microRNA 155)
- Mir187 (microRNA 187)
- Mir20a (microRNA 20a)
- Mir221 (microRNA 221)
- Mir222 (microRNA 222)
- Mir31 (microRNA 31)
- Mmp9 (matrix metallopeptidase 9)
- Mthfr (methylenetetrahydrofolate reductase)
- Mtus1 (mitochondrial tumor suppressor 1)
- Naip1 (NLR family, apoptosis inhibitory protein 1)
- Naip2 (NLR family, apoptosis inhibitory protein 2)
- Naip5 (NLR family, apoptosis inhibitory protein 5)
- Naip6 (NLR family, apoptosis inhibitory protein 6)
- Naip7 (NLR family, apoptosis inhibitory protein 7)
- Nuf2 (NUF2, NDC80 kinetochore complex component)
- Plau (plasminogen activator, urokinase)
- Plcg1 (phospholipase C, gamma 1)
- Prdx2 (peroxiredoxin 2)
- Pten (phosphatase and tensin homolog)
- Ptgis (prostaglandin I2 (prostacyclin) synthase)
- Ptgs1 (prostaglandin-endoperoxide synthase 1)
- Ptpn13 (protein tyrosine phosphatase, non-receptor type 13)
- Rad21 (RAD21 cohesin complex component)
- Rela (Rela proto-oncogene, NFKB subunit)
- Serpine1 (serine (or cysteine) peptidase inhibitor, clade E, member 1)
- Skp2 (S-phase kinase-associated protein 2)
- Slc1a5 (solute carrier family 1 (neutral amino acid transporter), member 5)
- Slc3a2 (solute carrier family 3 (activators of dibasic and neutral amino acid transport), member 2)
- Slc7a11 (solute carrier family 7 (cationic amino acid transporter, y+ system), member 11)
- Slc7a5 (solute carrier family 7 (cationic amino acid transporter, y+ system), member 5)
- Tert (telomerase reverse transcriptase)
- Tet2 (tet methylcytosine dioxygenase 2)
- Tnf (tumor necrosis factor)
- Trp53 (transformation related protein 53)
- Ttr (transthyretin)
- Uchl1 (ubiquitin carboxy-terminal hydrolase L1)
- Wnt11 (WNT family member 11)

Disease: oral cavity cancer
A gastrointestinal system cancer that is located in the oral cavity.
Identifier: DOID:8618
Synonyms: malignant neoplasm of floor of mouth
Parent terms: is a gastrointestinal system cancer; is a Mouth Neoplasms
Child terms with annotated genes: oral cavity carcinoma in situ (1); oral squamous cell carcinoma (102); lip cancer (1); tongue cancer (44); salivary gland cancer (6)
